microRNA set: GNAI2
Species: Homo sapiens
Database: miEAA, NPInter mature

microRNAs (76):
hsa-miR-4328 hsa-miR-3184-5p hsa-miR-578 hsa-miR-423-3p hsa-miR-324-3p hsa-miR-103a-2-5p hsa-miR-661 hsa-miR-637 hsa-miR-615-3p hsa-miR-564 hsa-miR-633 hsa-miR-512-3p hsa-miR-4318 hsa-miR-587 hsa-miR-486-3p hsa-miR-296-3p hsa-miR-1285-3p hsa-miR-4260 hsa-miR-362-3p hsa-miR-1269a hsa-miR-30c-2-3p hsa-miR-125a-3p hsa-miR-493-5p hsa-miR-603 hsa-miR-1275
hsa-miR-1913 hsa-miR-517-5p hsa-miR-30b-3p hsa-miR-369-3p hsa-miR-3163 hsa-miR-4255 hsa-miR-4735-5p hsa-miR-1207-3p hsa-miR-495-3p hsa-miR-744-3p hsa-miR-764 hsa-miR-29b-2-5p hsa-miR-218-1-3p hsa-miR-342-3p hsa-miR-506-3p hsa-miR-3121-3p hsa-miR-668-3p hsa-miR-589-3p hsa-miR-92b-3p hsa-miR-520d-3p hsa-miR-762 hsa-miR-185-3p hsa-miR-663b hsa-miR-877-3p hsa-miR-18a-3p
hsa-miR-635 hsa-miR-18b-5p hsa-miR-494-3p hsa-miR-524-3p hsa-miR-146a-3p hsa-miR-4313 hsa-miR-3166 hsa-miR-519e-3p hsa-miR-942-5p hsa-miR-4258 hsa-miR-4253 hsa-miR-30c-1-3p hsa-miR-1909-3p hsa-miR-3192-5p hsa-miR-3147 hsa-miR-3202 hsa-miR-612 hsa-miR-138-2-3p hsa-miR-362-5p hsa-miR-30d-3p hsa-miR-2117 hsa-miR-3126-3p hsa-miR-124-3p hsa-miR-30e-3p hsa-miR-30a-3p
hsa-miR-491-3p
